Organism: Danio rerio
Source: Gene Ontology annotations
Aspect: cellular component
Evidence codes: IBA biological aspect of ancestor

Genes annotated directly (1):
- sgtb (small glutamine rich tetratricopeptide repeat co-chaperone beta): part of, IBA

GO term: TRC complex
A protein complex found in yeast that contains GET4, MDY2 (GET5), SGT2, and at least two heat shock proteins, HSP104 and YBR137W. The TRC complex transfers tail-anchored (TA) proteins to GET3 for targeting to the endoplasmic reticulum membrane.
Identifier: GO:0072380
Synonyms: TMD recognition complex
Parent terms: is a ER membrane insertion complex
